microRNA set: Hair
Species: Homo sapiens
Database: miEAA, miRWalk Organs mature

microRNAs (2):
hsa-miR-96-5p, hsa-miR-199a-3p
